Gene set: KIAA0319L
Species: Homo sapiens
Database: Enrichr library BioPlex 2017
Set type: proteins that physically interact with the named protein or belong to its complex
Resource: http://bioplex.hms.harvard.edu/

Genes (19):
MMP3, TMPRSS3, SERPINA12, LGALS3, LRRTM1, MGAT4C, LGALS9, CCDC40, CDC50B, GINM1, CD4, LMAN2L, PILRA, LGALS8, HLA-DRB1, FCN1, PCDHB7, ST8SIA4, LACRT
